Organism: Homo sapiens
Source: DisGeNET, all sources
Class: Congenital Abnormality

Score 0.3 or more (8):
- NR5A1 (nuclear receptor subfamily 5 group A member 1)
- MRPS22 (mitochondrial ribosomal protein S22)
- FSHR (follicle stimulating hormone receptor)
- BMP15 (bone morphogenetic protein 15)
- SPIDR (scaffold protein involved in DNA repair)
- PSMC3IP (PSMC3 interacting protein)
- NUP107 (nucleoporin 107)
- POLR3H (RNA polymerase III subunit H)

Disease: Pure Gonadal Dysgenesis, 46, XX
UMLS: C0685837
